Organism: Nakaseomyces glabratus CBS 138
Source: Gene Ontology annotations
Aspect: cellular component
Evidence codes: IEA electronic annotation

Genes annotated directly (1):
- CAGL0C00473g: part of, IEA

GO term: ATR-ATRIP complex
A protein complex that contains the protein kinase ATR and ATR-interacting protein (ATRIP) and binds single-stranded DNA; ssDNA binding affinity is increased in the presence of replication protein A.
Identifier: GO:0070310
Parent terms: is a nuclear protein-containing complex
